Organism: Xenopus laevis
Source: Alliance of Genome Resources disease annotations
Evidence codes: IEA electronic annotation

Associated genes (2):
- atp6v0a1.L (ATPase, H+ transporting, lysosomal V0 subunit a1 L homeolog): implicated via orthology, IEA based on ATP6V0A1 (Hsa)
- atp6v0a1.S (ATPase, H+ transporting, lysosomal V0 subunit a1 S homeolog): implicated via orthology, IEA based on ATP6V0A1 (Hsa)

Disease: developmental and epileptic encephalopathy 104
A developmental and epileptic encephalopathy characterized by developmental delay in the first few months of life and drug-resistant focal and generalized tonic-clonic seizures that has material basis in heterozygous mutation in the ATP6V0A1 on chromosome 17q21.
Identifier: DOID:0070390
Synonyms: DEE104; early infantile epileptic encephalopathy 104
Parent terms: is a autosomal dominant disease; is a developmental and epileptic encephalopathy
